GO term: cellular response to bleomycin
Species: Bos taurus
Database: Gene Ontology annotations
Description: Any process that results in a change in state or activity of a cell (in terms of movement, secretion, enzyme production, gene expression, etc.) as a result of a bleomycin stimulus.
Identifier: GO:1904976
Parent terms: is a cellular response to nitrogen compound; is a cellular response to oxygen-containing compound; is a response to bleomycin
Aspect: biological process
Evidence codes: IEA electronic annotation

Genes annotated directly (1):
- TIMELESS (timeless circadian regulator): involved in, IEA
